Organism: Homo sapiens
Source: Enrichr library TISSUES Curated 2025
Set type: genes or proteins expressed in a tissue or cell type
Resource: https://tissues.jensenlab.org/Search

Genes (34):
- GJB6 (gap junction protein beta 6)
- GHITM (growth hormone inducible transmembrane protein)
- SGK1 (serum/glucocorticoid regulated kinase 1)
- AIG1 (androgen induced 1)
- VPS25 (vacuolar protein sorting 25 homolog)
- SH3BGRL3 (SH3 domain binding glutamate rich protein like 3)
- DDR2 (discoidin domain receptor tyrosine kinase 2)
- TSC22D3 (TSC22 domain family member 3)
- BNIP3L (BCL2 interacting protein 3 like)
- RNF31 (ring finger protein 31)
- KLF2 (KLF transcription factor 2)
- RAB23 (RAB23, member RAS oncogene family)
- USP15 (ubiquitin specific peptidase 15)
- TMEM45A (transmembrane protein 45A)
- SUGCT (succinyl-CoA:glutarate-CoA transferase)
- RNF4 (ring finger protein 4)
- ANGPTL4 (angiopoietin like 4)
- PRELID1 (PRELI domain containing 1)
- KRTAP5-3 (keratin associated protein 5-3)
- TMEM9 (transmembrane protein 9)
- TECR (trans-2,3-enoyl-CoA reductase)
- CCDC80 (coiled-coil domain containing 80)
- COPS7A (COP9 signalosome subunit 7A)
- DZANK1 (double zinc ribbon and ankyrin repeat domains 1)
- ALOX12B (arachidonate 12-lipoxygenase, 12R type)
- SAP18 (Sin3A associated protein 18)
- ARL6IP5 (ARF like GTPase 6 interacting protein 5)
- KRT75 (keratin 75)
- ELP5 (elongator acetyltransferase complex subunit 5)
- DNAJC5 (DnaJ heat shock protein family (Hsp40) member C5)
- LITAF (lipopolysaccharide induced TNF factor)
- CCNDBP1 (cyclin D1 binding protein 1)
- EIF2AK1 (eukaryotic translation initiation factor 2 alpha kinase 1)
- FRMD6 (FERM domain containing 6)

Gene list: HAIR FOLLICLE
